Organism: Homo sapiens
Source: miEAA, NPInter mature

microRNAs (12):
hsa-miR-15b-5p hsa-miR-16-1-3p hsa-miR-185-3p hsa-miR-192-3p hsa-miR-195-3p hsa-miR-212-5p hsa-miR-215-5p hsa-miR-331-3p hsa-miR-424-5p hsa-miR-497-3p hsa-miR-503-3p hsa-miR-93-3p

microRNA set: SMG6
